Set: intermediate mantle of isBM
Species: Mus musculus
Database: Enrichr library Allen Brain Atlas
Set type: genes expressed above or below the brain average in a brain structure
Resource: http://www.brain-map.org/

Up-regulated or higher (301):
A1bg, Abcg8, Abhd10, Acaca, Ccr10, Adam20, Adap2, Adipor2, Agpat4, Agr3, Agtr2, Ak8, Akr1b1, Aldh1a1, Aldoc, Alpk3, Amigo3, Ampd3, Amtn, Anln, Ap3s2, Apcs, Arrdc3, Art3, Asb1,
Asb5, Asl, Atg2a, Bbs4, Bbx, Bmpr1b, C15ORF48, C16ORF62, C19ORF24, C1ORF233, C2cd4c, C2ORF72, Camp, Cast, Cbln4, Ccdc158, Ccdc18, Ccdc28a, Ccdc61, Ccdc78, Ccdc89, Ccl28, Cdc37l1, Cdc6, Cdhr2,
Cebpg, Cecr2, Cep43, Cep70, Cept1, Cfb, Cfi, Chaf1a, Chaf1b, Chchd1, Chrna5, Chrnb3, Clcn5, Clec5a, Clic6, Cntn1, Colec11, Corin, Cox4i2, Cpa5, Crebzf, Cryba2, Crygn, Csf1, Cys1,
Cyth2, Daam2, Dazap2, Dbx1, Dcp1b, Dcst1, Ddb2, Ddc, Ddx3x, DEFB116, Dennd2c, Dennd3, Dlgap5, Dnmt3b, Dpyd, Elovl1, Eml2, En1, En2, Ermp1, Esr2, Esrrb, Etnk2, Exog, Fah,
Fam169a, Fam170a, Fam184a, Fam47c, Fan1, Fdft1, Fgd5, Fmnl3, Foxa1, Foxd4, Galc, Galnt4, Gatad1, Gch1, Gins1, Gjb1, Glyctk, Gml, Gmps, Gpc3, Gpr37, Gtpbp8, Hapln2, Hcrtr1, Hdac6,
Hdhd3, Hgd, Hpf1, Htr1a, Idh1, Ifit1, Ift46, Il17f, Il27ra, Ino80d, Inpp5f, Insig1, Isca2, Kank4, Kbtbd2, Kcnh8, Kcns3, Kcp, Klf11, Lancl3, Larp4, Lctl, Lefty2, Lif, Lipa,
Liph, Lmx1b, LOC100132146, LOC101928761, Lpar1, Lrrc3b, Lsr, Maob, Mapk1ip1l, Mcm3, Mepe, Mif, MMP23B, Mobp, Mrpl22, Myom3, NAT6, Ncapg, Ncf1, Nde1, Ndufa1, Ndufaf2, Nemp1, Nhlh2, Nhlrc1,
Nodal, Nol7, Nrarp, Nsun4, Nsun6, Ntf3, Ntn1, Ntsr1, Odf4, Or4q3, Pabir2, Pafah1b3, Pals1, Pax7, Pcdh9, Pcdhac1, Pcdhb2, Pdilt, Pfdn4, Pgap1, Pgghg, Pgm1, Plb1, Plekhg4, Plin3,
Plod1, Pnoc, Polr3k, Ppm1n, Ppp2r2b, Prkra, Prmt7, Prr18, Prr5l, Prss42, Psme1, Ptger4, Ptpru, Pwwp3a, Tns1, Rab34, Rab5c, Rac2, Rac3, Rad50, Rasgrp3, Rassf1, Rcan3, Reg3a, Rfx7,
Rigi, Rit2, Rnf152, Rpp40, Rpusd4, S100a10, Scel, Scin, Sdc2, Sec24a, Sele, Sh2d7, Sirt4, Slc10a4, Slc12a7, Slc17a8, Slc18a2, Slc18a3, Slc22a3, Slc23a3, Slc25a13, Slc37a2, Slc40a1, Slc5a7, Slc6a3,
Slc6a4, Slco3a1, Slit2, Smad9, Snrpd2, Sntb1, Snx6, Spa17, Spg7, St8sia4, Stard10, Steap4, Sync, Tacr3, Tada2b, Tbc1d2b, Teddm1a, Tektl1, Tfap2c, Tm4sf20, Tmc1, Tmem126b, Tmem53, Tmtc3, Tnn,
Tpcn2, Tph2, Trim14, Trim47, Trip11, Tshr, TSSK1B, Tubgcp3, Twist2, Uck1, Ugt8a, Upf2, Usp18, Vipr2, Vwa5b1, Wnt5a, Wwp2, Xrcc3, Ywhaz, Zcchc17, Zfp551, Zfp641, ZNF208, ZNF384, ZNF665,
ZNF804B

Down-regulated or lower (300):
Dhx33, Eif2a, Mpl, Fuz, Cep57l1, Dnhd1, Rdh5, Adam18, Apoa1, Rnf5, Ctsw, ZNF627, Bdh2, Gck, Hoxc8, Bcl2l11, Tmem164, Npl, Icam5, Itgb3, Glis1, Cenpe, Eef2kmt, Pold2, Jrk,
Ccdc154, Tekt3, Mlec, Fam162b, Or1d2, Srpk3, Gdf3, Otub2, Ttc16, Sftpa1, Cdc42se1, C3, Cdk1, Lta, Mrc2, Il23a, Tmem215, Nxnl2, Or4k1, Ndufb11, Osmr, Sec31b, Ciz1, Kcne5, Gpr156,
Gk5, Bcl9l, Zbtb8b, Hlf, C9ORF173, Il4ra, Neurod2, Grin3b, Kcnk18, Cavin4, Atp4b, Banf2, Lrriq4, Slc13a3, Myh3, Fam20a, Foxo1, Or6f1, F10, Map3k15, Ebp, Ccdc122, Zic4, Selenbp1, Dpep1,
Gpatch3, ZNF184, Pbx1, Kif6, Serinc4, Cenpi, Kif18b, Cldn6, Trip13, Spag8, Foxs1, Dclre1b, Parp2, Morn5, Pkp3, Erp27, Cyb5d2, Fam98a, Glipr2, Sox6, Ptpmt1, Ccdc157, Foxi3, Crb2, Frmd6,
Tbccd1, Slc15a2, Amotl2, Noc4l, Ldb2, Slc25a47, Krt25, Krt7, Serpinc1, Ston1, C1ORF111, Lysmd4, Fbxo6, Phex, Krt39, Tmem37, Noxo1, Rbmx2, Mgat4a, Tmem198, OR7C2, Hoxb3, Lum, Polr1f, Thbs2,
Trpm8, Rptn, Tram1, Cwc25, Cpn1, Nasp, Syt10, Traf4, Rgs14, Inpp5d, Lhx2, Itprid1, Rgr, Oc90, Cnot6, Txndc12, Rasa3, Nrn1l, Ccdc73, C8ORF74, Plcb2, Fndc3b, Slc37a3, Fiz1, Hsd3b2,
Sp7, Heatr6, Tecpr1, Ccdc7a, Dock2, Dscc1, Gstk1, Prkd3, Taar6, Acss3, Igfbp1, Slc16a7, Gfi1, Atp23, Ubxn6, Pus3, Mgst1, Tnfaip8l2, Prss16, Hoxd4, Tnfrsf1a, Rccd1, Lrrc66, Adamdec1, Socs6,
Runx1t1, Ercc8, Alox5ap, Il17rd, Axin2, Asxl3, Dmrta1, Mocos, Cysltr2, Hnf4a, Parp9, Aadat, Mei4, Ska1, Piwil4, Kif11, Asgr2, Ramp1, Tmem129, Capg, Sost, Plscr4, Hoxc10, Ankrd27, Rbm22,
Yipf4, Tfap2b, Drc5, Mpig6b, Or51a7, Zdhhc18, Hycc1, Hscb, C2cd4a, Acvr2b, Eif4ebp1, Pla2g2d, Ankdd1b, Zfp638, Ino80, Tm4sf4, Klf8, Dock8, Cd7, Stard8, Hk3, Calhm4, Podn, Crygc, Cox7a1,
Med6, Adamts14, Crygb, Ednrb, Mier2, Cst5, Srsf11, TAS2R13, Plec, ZNF362, Qrfp, Por, Map3k10, Wdr62, Cmtm7, Brix1, Lrguk, Nlrp3, Dbf4, Serpina10, Msh5, Htr7, Pck2, Aadac, Nek11,
Pcdhb12, Trp53inp1, Xpo5, Sorcs2, Fhad1, Ugt2a3, F11r, Ap4s1, Wwc1, GZMH, Il18rap, Ppp1r3a, LOC728763, Zfp711, Sycp2, Tmem132d, Plch2, Foxr1, Nat14, Twf1, Apex2, Lgals3, Or52j3, ZNF705A, Mpeg1,
Lcn8, Slc4a1ap, Ppp1r42, Chrng, C5ORF47, Magt1, Ms4a2, Zic2, Krtap15-1, Necap2, Gnrh1, Mmp28, Rdm1, Serpinb9, Nkd1, LTO1, Lca5l, Clrn1, Furin, Pcdhga6, Adamts13, Pde7b, Pf4, OR11A1, Xpa
